Organism: Homo sapiens
Source: Harmonizome dataset GWASdb SNP-Phenotype Associations
Set type: phenotype
Association: gene-phenotype associations by manual GWAS curation
Measurement: genetic association by data aggregation from genome-wide association and other genetic association studies

Genes (26):
- PKHD1 (PKHD1 ciliary IPT domain containing fibrocystin/polyductin)
- ZBED8 (zinc finger BED-type containing 8)
- CLNS1A (chloride nucleotide-sensitive channel 1A)
- SYNPO2 (synaptopodin 2)
- GUCY1A2 (guanylate cyclase 1 soluble subunit alpha 2)
- CLASP1 (cytoplasmic linker associated protein 1)
- GASK1A (golgi associated kinase 1A)
- AAMDC (adipogenesis associated Mth938 domain containing)
- KCNQ5 (potassium voltage-gated channel subfamily Q member 5)
- KRT81 (keratin 81)
- CERT1 (ceramide transporter 1)
- BIK (BCL2 interacting killer)
- TCOF1 (treacle ribosome biogenesis factor 1)
- HSD17B3 (hydroxysteroid 17-beta dehydrogenase 3)
- OPALIN (oligodendrocytic myelin paranodal and inner loop protein)
- ANKRD31 (ankyrin repeat domain 31)
- LVRN (laeverin)
- IGF1R (insulin like growth factor 1 receptor)
- RAI14 (retinoic acid induced 14)
- TTF2 (transcription termination factor 2)
- CLN6 (CLN6 transmembrane ER protein)
- HOXA-AS3 (HOXA cluster antisense RNA 3)
- TBC1D14 (TBC1 domain family member 14)
- SLCO6A1 (solute carrier organic anion transporter family member 6A1)
- CKAP2 (cytoskeleton associated protein 2)
- CLHC1 (clathrin heavy chain linker domain containing 1)

Set: weight loss
Reduction inexisting body weight. (Human Phenotype Ontology, HP_0001824)
Link: http://jjwanglab.org/gwasdb/gwasdb2/gwasdb2/go_trait/HP:0001824
